Disease: Fever
Species: Homo sapiens
Database: Rat Genome Database disease ontology annotations
Description: An abnormal elevation of body temperature, usually as a result of a pathologic process.
Identifier: DOID:9000972
Synonyms: Fevers; Pyrexia; Pyrexias
Parent terms: is a Body Temperature Changes
Child terms with annotated genes: autoinflammatory disease (151); cold-induced sweating syndrome (4); immunodeficiency 108 (1); sideroblastic anemia with B-cell immunodeficiency, periodic fevers, and developmental delay (1); PFAPA syndrome (1); Autoinflammation with Episodic Fever and Lymphadenopathy (1); Fever of Unknown Origin (1); Periodic Fever, Menstrual Cycle-Dependent (1)
Evidence codes: EXP inferred from experiment; IAGP association of genotype and phenotype; ISO sequence orthology

Genes annotated directly (84):
- UNC13D (unc-13 homolog D): IAGP from ClinVar PMID:14622600
- GNAS (GNAS complex locus): IAGP from ClinVar PMID:25741868
- LPL (lipoprotein lipase): IAGP from ClinVar PMID:23357145
- HNF1A (HNF1 homeobox A): IAGP from ClinVar PMID:25741868
- CCR5 (C-C motif chemokine receptor 5): ISO PMID:15066130; ISO PMID:23999490
- TNFRSF1A (TNF receptor superfamily member 1A): EXP from CTD PMID:11175303 | susceptibility, IAGP PMID:10902757
- IL2RG (interleukin 2 receptor subunit gamma): IAGP from ClinVar PMID:10794430
- PTGS2 (prostaglandin-endoperoxide synthase 2): EXP from CTD PMID:25164664; ISO PMID:21741371
- IFNG (interferon gamma): EXP from CTD PMID:18282668
- EPHA3 (EPH receptor A3): ISO PMID:15671251
- TLR4 (toll like receptor 4): treatment, ISO PMID:25576404
- DRD1 (dopamine receptor D1): ISO PMID:19582783
- SDHAF1 (succinate dehydrogenase complex assembly factor 1): IAGP from ClinVar PMID:25741868
- STAT3 (signal transducer and activator of transcription 3): EXP from CTD PMID:25429137
- HSPB1 (heat shock protein family B (small) member 1): ISO PMID:12834255
- IL6 (interleukin 6): EXP from CTD PMID:11852909; ISO PMID:22042912
- A2M (alpha-2-macroglobulin): ISO PMID:2460123
- CCN2 (cellular communication network factor 2): ISO PMID:19582783
- LRP2 (LDL receptor related protein 2): IAGP from ClinVar PMID:24406863
- PTGES (prostaglandin E synthase): EXP from CTD PMID:25164664
- GSTT1 (glutathione S-transferase theta 1): treatment, IAGP PMID:20303013
- PRKCD (protein kinase C delta): EXP from CTD PMID:31422080
- MVK (mevalonate kinase): EXP from CTD PMID:10369261; IAGP from ClinVar PMID:10369261
- SOD2 (superoxide dismutase 2): EXP from CTD PMID:11165872
- FSHB (follicle stimulating hormone subunit beta): EXP from CTD PMID:6350720
- RUNX1 (RUNX family transcription factor 1): IAGP from ClinVar PMID:30990344
- CRH (corticotropin releasing hormone): EXP from CTD PMID:11852909
- IL1RN (interleukin 1 receptor antagonist): EXP from CTD PMID:16096327; ISO PMID:16455768
- TLR3 (toll like receptor 3): EXP from CTD PMID:28726298
- IL1A (interleukin 1 alpha): EXP from CTD PMID:15384034
- SERPINE1 (serpin family E member 1): susceptibility, IAGP PMID:23052617
- TLR2 (toll like receptor 2): ISO PMID:22042912
- ASAH1 (N-acylsphingosine amidohydrolase 1): IAGP from ClinVar PMID:25741868
- HMOX1 (heme oxygenase 1): ISO PMID:12834255
- DLD (dihydrolipoamide dehydrogenase): IAGP from ClinVar PMID:11186938
- UMOD (uromodulin): IAGP from ClinVar PMID:25741868
- HTR2A (5-hydroxytryptamine receptor 2A): EXP from CTD PMID:19879056
- CXCL8 (C-X-C motif chemokine ligand 8): EXP from CTD PMID:11852909
- TPH2 (tryptophan hydroxylase 2): EXP from CTD PMID:20722968
- HTR1A (5-hydroxytryptamine receptor 1A): EXP from CTD PMID:21990073
- ADAMTS13 (ADAM metallopeptidase with thrombospondin type 1 motif 13): IAGP from ClinVar PMID:21676167
- TNFRSF13B (TNF receptor superfamily member 13B): IAGP from ClinVar PMID:16007086
- RAF1 (Raf-1 proto-oncogene, serine/threonine kinase): IAGP from ClinVar PMID:17603482
- EPHX1 (epoxide hydrolase 1): EXP from CTD PMID:31422080
- CDC42 (cell division cycle 42): IAGP from ClinVar PMID:25741868
- VIM (vimentin): ISO PMID:12834255
- KCND3 (potassium voltage-gated channel subfamily D member 3): IAGP from ClinVar PMID:25741868
- TNF (tumor necrosis factor): EXP from CTD PMID:10379864
- ANK1 (ankyrin 1): IAGP from ClinVar PMID:25741868
- CSF3 (colony stimulating factor 3): EXP from CTD PMID:9740541
- IL6R (interleukin 6 receptor): ISO from CTD PMID:25429137
- CBR1 (carbonyl reductase 1): ISO PMID:12399253
- CNR1 (cannabinoid receptor 1): ISO PMID:19681872
- RAB27A (RAB27A, member RAS oncogene family): IAGP from ClinVar PMID:10835631
- G6PD (glucose-6-phosphate dehydrogenase): IAGP PMID:24934404
- BRAF (B-Raf proto-oncogene, serine/threonine kinase): IAGP from ClinVar PMID:16523510
- IL2 (interleukin 2): EXP from CTD PMID:8635092
- PTGER3 (prostaglandin E receptor 3): ISO PMID:9751056
- MBTPS2 (membrane bound transcription factor peptidase, site 2): IAGP from ClinVar PMID:28492532
- HSF1 (heat shock transcription factor 1): ISO PMID:22427437
- ADAM17 (ADAM metallopeptidase domain 17): IAGP from ClinVar PMID:22010916
- CCK (cholecystokinin): EXP from CTD PMID:27565679
- IFNA2 (interferon alpha 2): EXP from CTD PMID:8026229
- ATP1A3 (ATPase Na+/K+ transporting subunit alpha 3): IAGP from ClinVar PMID:22842232
- UBA1 (ubiquitin like modifier activating enzyme 1): IAGP from ClinVar PMID:25741868
- HMGB1 (high mobility group box 1): EXP from CTD PMID:19265175
- ASPG (asparaginase): EXP from CTD PMID:2187653
- HPGD (15-hydroxyprostaglandin dehydrogenase): ISO PMID:12399253
- NOS1 (nitric oxide synthase 1): EXP from CTD PMID:9495865
- SLC25A46 (solute carrier family 25 member 46): IAGP from ClinVar PMID:25741868
- PRL (prolactin): EXP from CTD PMID:6350720
- HMGCS2 (3-hydroxy-3-methylglutaryl-CoA synthase 2): IAGP from ClinVar PMID:25741868
- PLA2G4A (phospholipase A2 group IVA): ISO PMID:16933973
- NOD2 (nucleotide binding oligomerization domain containing 2): IAGP from ClinVar PMID:11385576; IAGP from ClinVar PMID:25741868
- POMC (proopiomelanocortin): EXP from CTD PMID:6350720
- STAR (steroidogenic acute regulatory protein): ISO PMID:20389168
- IKBKG (inhibitor of nuclear factor kappa B kinase regulatory subunit gamma): IAGP from ClinVar PMID:25741868
- IL1B (interleukin 1 beta): EXP from CTD PMID:11852909; ISO PMID:16455768
- PIGN (phosphatidylinositol glycan anchor biosynthesis class N): IAGP from ClinVar PMID:25741868
- FRA10AC1 (FRA10A associated CGG repeat 1): IAGP from ClinVar PMID:25741868
- IL21R (interleukin 21 receptor): IAGP from ClinVar PMID:22235133
- MEFV (MEFV innate immunity regulator, pyrin): IAGP from ClinVar PMID:10090880
- CCL5 (C-C motif chemokine ligand 5): ISO PMID:15066130
- EZH1 (enhancer of zeste 1 polycomb repressive complex 2 subunit): IAGP from ClinVar PMID:25741868

Genes annotated directly: IAGP from ClinVar (4):
KMT2A, HTR2C, LYST, NLRP3

Further genes annotated to more specific terms (128):
- ELF4 (E74 like ETS transcription factor 4)
- SGSH (N-sulfoglucosamine sulfohydrolase)
- PSMG2 (proteasome assembly chaperone 2)
- LYN (LYN proto-oncogene, Src family tyrosine kinase)
- SH2D1A (SH2 domain containing 1A)
- IRF8 (interferon regulatory factor 8)
- SLC7A7 (solute carrier family 7 member 7)
- EGFR (epidermal growth factor receptor)
- STX11 (syntaxin 11)
- IL36RN (interleukin 36 receptor antagonist)
- LOC126862264
- PLCG1 (phospholipase C gamma 1)
- ACE (angiotensin I converting enzyme)
- ABCB1 (ATP binding cassette subfamily B member 1)
- TRPA1 (transient receptor potential cation channel subfamily A member 1)
- VEGFA (vascular endothelial growth factor A)
- IL23R (interleukin 23 receptor)
- HLA-DRB1 (major histocompatibility complex, class II, DR beta 1)
- MIR155 (microRNA 155)
- STING1 (stimulator of interferon response cGAMP interactor 1)
- F2 (coagulation factor II, thrombin)
- ADA2 (adenosine deaminase 2)
- SOCS1 (suppressor of cytokine signaling 1)
- CYP1A1 (cytochrome P450 family 1 subfamily A member 1)
- IL10 (interleukin 10)
- CDK6 (cyclin dependent kinase 6)
- ITGAL (integrin subunit alpha L)
- MMP9 (matrix metallopeptidase 9)
- PSMA3 (proteasome 20S subunit alpha 3)
- NOS3 (nitric oxide synthase 3)
- AP3B1 (adaptor related protein complex 3 subunit beta 1)
- ICAM1 (intercellular adhesion molecule 1)
- CAT (catalase)
- FASLG (Fas ligand)
- LPA (lipoprotein(a))
- IL6ST (interleukin 6 cytokine family signal transducer)
- MMAB (metabolism of cobalamin associated B)
- NLRP1 (NLR family pyrin domain containing 1)
- CRLF1 (cytokine receptor like factor 1)
- HAS2 (hyaluronan synthase 2)
- EDN1 (endothelin 1)
- KLRC4 (killer cell lectin like receptor C4)
- STXBP3 (syntaxin binding protein 3)
- IL4 (interleukin 4)
- PRF1 (perforin 1)
- KLHL7 (kelch like family member 7)
- ITK (IL2 inducible T cell kinase)
- MBL2 (mannose binding lectin 2)
- CYP3A4 (cytochrome P450 family 3 subfamily A member 4)
- TGFB1 (transforming growth factor beta 1)
- PIK3CG (phosphatidylinositol-4,5-bisphosphate 3-kinase catalytic subunit gamma)
- MMP2 (matrix metallopeptidase 2)
- AHR (aryl hydrocarbon receptor)
- CD40LG (CD40 ligand)
- RNF31 (ring finger protein 31)
- IL18 (interleukin 18)
- NLRP12 (NLR family pyrin domain containing 12)
- SLC11A1 (solute carrier family 11 member 1)
- DHCR7 (7-dehydrocholesterol reductase)
- ADIPOQ (adiponectin, C1Q and collagen domain containing)
- TLR8 (toll like receptor 8)
- CFB (complement factor B)
- FUT2 (fucosyltransferase 2 (H blood group))
- APOA1 (apolipoprotein A1)
- FAS (Fas cell surface death receptor)
- SLC6A5 (solute carrier family 6 member 5)
- CCR1 (C-C motif chemokine receptor 1)
- PSMB9 (proteasome 20S subunit beta 9)
- DOCK11 (dedicator of cytokinesis 11)
- SMCHD1 (structural maintenance of chromosomes flexible hinge domain containing 1)
- VDR (vitamin D receptor)
- LOC126862662
- JAK1 (Janus kinase 1)
- NFKBIA (NFKB inhibitor alpha)
- TNFAIP3 (TNF alpha induced protein 3)
- COL9A3 (collagen type IX alpha 3 chain)
- PSORS1C1 (psoriasis susceptibility 1 candidate 1)
- IL17A (interleukin 17A)
- SOD1 (superoxide dismutase 1)
- CPB2 (carboxypeptidase B2)
- RIPK1 (receptor interacting serine/threonine kinase 1)
- VWF (von Willebrand factor)
- HCK (HCK proto-oncogene, Src family tyrosine kinase)
- NLRC4 (NLR family CARD domain containing 4)
- PON1 (paraoxonase 1)
- SHARPIN (SHANK associated RH domain interactor)
- INF2 (inverted formin 2)
- RAPGEFL1 (Rap guanine nucleotide exchange factor like 1)
- CCL2 (C-C motif chemokine ligand 2)
- OTULIN (OTU deubiquitinase with linear linkage specificity)
- THBD (thrombomodulin)
- PTPN22 (protein tyrosine phosphatase non-receptor type 22)
- STAT4 (signal transducer and activator of transcription 4)
- HLA-B (major histocompatibility complex, class I, B)
- ITGAM (integrin subunit alpha M)
- CTLA4 (cytotoxic T-lymphocyte associated protein 4)
- APOB (apolipoprotein B)
- RELA (RELA proto-oncogene, NF-kB subunit)
- XIAP (X-linked inhibitor of apoptosis)
- POMP (proteasome maturation protein)
- ELANE (elastase, neutrophil expressed)
- FCGR3A (Fc gamma receptor IIIa)
- HLA-DQB1 (major histocompatibility complex, class II, DQ beta 1)
- IGF1 (insulin like growth factor 1)
- CLCF1 (cardiotrophin like cytokine factor 1)
- CARD14 (caspase recruitment domain family member 14)
- IL18R1 (interleukin 18 receptor 1)
- LPIN2 (lipin 2)
- MME (membrane metalloendopeptidase)
- TRNT1 (tRNA nucleotidyl transferase 1)
- PSMB4 (proteasome 20S subunit beta 4)
- ITGA2 (integrin subunit alpha 2)
- DNASE2 (deoxyribonuclease 2, lysosomal)
- LOC126806063
- MTHFR (methylenetetrahydrofolate reductase)
- STXBP2 (syntaxin binding protein 2)
- PSTPIP1 (proline-serine-threonine phosphatase interacting protein 1)
- CEBPE (CCAAT enhancer binding protein epsilon)
- ERAP1 (endoplasmic reticulum aminopeptidase 1)
- PSMB8 (proteasome 20S subunit beta 8)
- NAT2 (N-acetyltransferase 2)
- PROZ (protein Z, vitamin K dependent plasma glycoprotein)
- ITGB2 (integrin subunit beta 2)
- CRP (C-reactive protein)
- PLCG2 (phospholipase C gamma 2)
- HMGCR (3-hydroxy-3-methylglutaryl-CoA reductase)
- PSMB10 (proteasome 20S subunit beta 10)
- TBK1 (TANK binding kinase 1)
